Phenotype: decreased heart left ventricle weight
Species: Rattus norvegicus
Database: Rat Genome Database, Mammalian Phenotype annotations
Description: less than average weight of the heart left ventricle compared to the average for a particular population
Identifier: MP:0003916
Synonyms: decreased left ventricle weight; reduced left ventricle weight
Parent terms: is a decreased heart left ventricle size; is a abnormal heart left ventricle weight

Genes whose perturbation gives this phenotype (2):
- Camk2n1 (calcium/calmodulin-dependent protein kinase II inhibitor 1): PMID:31327268
- Cyp11b2 (cytochrome P450, family 11, subfamily b, polypeptide 2): PMID:11832364
